# invasive growth: increased

Organism: Candida albicans SC5314
Source: Candida Genome Database phenotype annotations

Penetration of cells into a solid substrate during filamentous growth.

Genes whose perturbation gives this phenotype (41):
- MMS21 (SUMO ligase): null, homozygous diploid, classical genetics PMID:30530734
- GIN4 (protein kinase): null, homozygous diploid, classical genetics, YEPD medium at 30 deg C PMID:14769857
- BRG1 (GATA-type transcription factor BRG1): overexpression, aneuploid, classical genetics PMID:22757963
- OCH1 (Och1p): null, homozygous diploid, classical genetics, solid media PMID:16263704
- FGR17 (Fgr17p): null, homozygous diploid, classical genetics, increased agar invasion PMID:22073120
- ZMS1: reduction of function, heterozygous diploid, classical genetics, hyper invasion into both YPD and Spider agar PMID:37205709
- GSC1 (1,3-beta-glucan synthase): unspecified, homozygous diploid, classical genetics, solid serum-containing medium, homozygous S645Y mutant PMID:18180350
- TPK2 (cAMP-dependent protein kinase catalytic subunit): overexpression, homozygous diploid, classical genetics, increased filamentation and invasive growth PMID:10652099
- DSE1 (Dse1p): null, heterozygous diploid, classical genetics, increase in invasiveness of the mutant compared to the wild type PMID:21760783
- SGT1 (co-chaperone): repressible, heterozygous diploid, classical genetics, repressive conditions, doxycycline or tetracycline PMID:22970302
- ACE2 (DNA-binding transcription factor): null, homozygous diploid, classical genetics, YEPD agar at 30 deg C PMID:15255906; null, homozygous diploid, systematic mutation set, YEPD medium at 30 deg C, strongly increased PMID:20041210
- PDE2 (3',5'-cyclic-nucleotide phosphodiesterase): null, homozygous diploid, classical genetics, solid Spider medium at 37 deg C PMID:14523128
- NDT80 (transcription factor): null, homozygous diploid, systematic mutation set, SD medium at 30 deg C, strongly increased PMID:20041210
- DPB4 (DNA polymerase epsilon noncatalytic subunit): null, homozygous diploid, systematic mutation set, SD or YEPD media at 30 or 37 deg C, strongly increased PMID:20041210
- RGD1 (Rgd1p): null, homozygous diploid, classical genetics, embedded agar conditions PMID:20637818
- CTR1 (high-affinity Cu transporter): null, homozygous diploid, classical genetics, increased agar-invasive growth, consistent with a defect in copper acquisition PMID:15256562
- ZCF13 (Zcf13p): null, homozygous diploid, classical genetics, increased agar invasion PMID:22073120
- ECM22 (Ecm22p): null, homozygous diploid, classical genetics, increased agar invasion PMID:22073120
- CDC53 (cullin): repressible, heterozygous diploid, classical genetics, solid YPD PMID:19270112
- WOR2 (Zn(II)2Cys6 transcription factor WOR2): null, homozygous diploid, classical genetics, increased agar invasion PMID:22073120
- ASH1 (DNA-binding transcription repressor): overexpression, heterozygous diploid, classical genetics, solid SLAD or embedded in agar PMID:12436263
- STP4 (Stp4p): null, homozygous diploid, systematic mutation set, YEPD medium at 30 deg C, strongly increased PMID:20041210
- HSL1 (protein kinase): null, homozygous diploid, classical genetics, solid YPD medium, increased invasive growth on PMID:15659158
- HFL1 (DNA polymerase epsilon noncatalytic subunit): null, homozygous diploid, systematic mutation set, YEPD medium at 30 deg C, strongly increased PMID:20041210
- HAL9 (Hal9p): null, homozygous diploid, classical genetics, increased agar invasion PMID:22073120
- BCR1 (transcription factor BCR1): null, homozygous diploid, systematic mutation set, SD or YEPD media at 30 or 37 deg C, strongly increased PMID:20041210
- SFL1 (Sfl1p): null, homozygous diploid, systematic mutation set, SD medium at 30 deg C; SD or YEPD media at 37 deg C, strongly increased PMID:20041210
- HXK1 (hexokinase 1): null, homozygous diploid, classical genetics PMID:17139615
- NRG1 (Nrg1p): null, homozygous diploid, classical genetics, agar invasion is constitutive PMID:11532938; null, homozygous diploid, systematic mutation set, SD or YEPD media at 30 deg C, strongly increased PMID:20041210
- RCA1 (Rca1p): null, homozygous diploid, systematic mutation set, YEPD medium at 30 deg C, strongly increased PMID:20041210
- TUP1 (chromatin-silencing transcriptional regulator): null, homozygous diploid, classical genetics, agar invasion is constitutive PMID:11532938; null, homozygous diploid, systematic mutation set, SD or YEPD media at 30 deg C, strongly increased PMID:20041210
- HOG1 (mitogen-activated protein kinase): null, homozygous diploid, classical genetics, solid SLAD medium PMID:15817773
- HOS2 (histone deacetylase): null, homozygous diploid, classical genetics, embedded conditions PMID:20730094
- SSK1 (mitogen-activated protein kinase kinase kinase): null, homozygous diploid, classical genetics, solid SLAD, low nitrogen PMID:10639412
- RFX2 (Rfx2p): null, homozygous diploid, classical genetics PMID:19252121
- CAALFM_C205640WA (uncharacterized protein): null, homozygous diploid, systematic mutation set, SD or YEPD media at 30 or 37 deg C, strongly increased PMID:20041210
- RHA1: overexpression, homozygous diploid, classical genetics PMID:34849863
- SSN6 (transcription regulator): null, homozygous diploid, systematic mutation set, SD medium at 30 deg C, strongly increased PMID:20041210
- CAT8 (DNA-binding transcription factor): null, homozygous diploid, classical genetics, increased agar invasion PMID:22073120
- SET1 (histone methyltransferase): null, homozygous diploid, classical genetics, embedded in agar PMID:16629671
- PBS2 (mitogen-activated protein kinase kinase): null, homozygous diploid, classical genetics, solid SLADH medium PMID:15817773
